kidney cancer
Homo sapiens, Harmonizome dataset GAD Gene-Disease Associations

A urinary system cancer that is located_in the kidney. (Human Disease Ontology, DOID_263)

Set type: disease
Association: gene-disease associations curated from genetic association studies
Measurement: genetic association by data aggregation from genome-wide association and other genetic association studies

Genes (15):
- ABCG2 (ATP binding cassette subfamily G member 2 (JR blood group))
- CCND1 (cyclin D1)
- CYP1B1 (cytochrome P450 family 1 subfamily B member 1)
- HIF1A (hypoxia inducible factor 1 subunit alpha)
- HLA-DQA1 (major histocompatibility complex, class II, DQ alpha 1)
- HLA-DQB1 (major histocompatibility complex, class II, DQ beta 1)
- HLA-DRB1 (major histocompatibility complex, class II, DR beta 1)
- IFNG (interferon gamma)
- IL10 (interleukin 10)
- IL6 (interleukin 6)
- MMP1 (matrix metallopeptidase 1)
- MMP3 (matrix metallopeptidase 3)
- TGFB1 (transforming growth factor beta 1)
- TNF (tumor necrosis factor)
- VHL (von Hippel-Lindau tumor suppressor)
